GO term: transcription factor TFIIIB complex
Species: Aspergillus nidulans FGSC A4
Database: Gene Ontology annotations
Description: A transcription factor complex that is involved in regulating transcription from RNA polymerase III (Pol III) promoters. TFIIIB contains the TATA-binding protein (TBP) and two Pol III-specific proteins, B'' and BRF.
Identifier: GO:0000126
Parent terms: is a RNA polymerase III transcription regulator complex
Aspect: cellular component
Evidence codes: IBA biological aspect of ancestor; IEA electronic annotation

Genes annotated directly (2):
- ANIA_03116 (transcription factor TFIIIB subunit BRF1): part of, IBA
- ANIA_06575 (transcription factor TFIIIB subunit BDP1): part of, IBA; IEA
